microRNA set: regulation of carbohydrate catabolic process (GO:0043470)
Species: Homo sapiens
Database: miEAA, GO Annotations indirect mature

microRNAs (31):
- hsa-miR-125a-5p
- hsa-miR-125b-5p
- hsa-miR-136-5p
- hsa-miR-142-5p
- hsa-miR-205-3p
- hsa-miR-222-3p
- hsa-miR-3174
- hsa-miR-340-5p
- hsa-miR-345-3p
- hsa-miR-3658
- hsa-miR-365a-3p
- hsa-miR-3942-3p
- hsa-miR-4319
- hsa-miR-4324
- hsa-miR-4424
- hsa-miR-4446-5p
- hsa-miR-4732-3p
- hsa-miR-4735-5p
- hsa-miR-4755-5p
- hsa-miR-4775
- hsa-miR-5006-3p
- hsa-miR-5590-3p
- hsa-miR-590-3p
- hsa-miR-6501-3p
- hsa-miR-670-5p
- hsa-miR-6761-5p
- hsa-miR-6796-3p
- hsa-miR-7-5p
- hsa-miR-92a-3p
- hsa-miR-99a-3p
- hsa-miR-99b-3p
